# TK1

Organism: Homo sapiens
Source: Harmonizome dataset Pathway Commons Protein-Protein Interactions
Set type: interacting protein
Association: protein-protein associations from low-throughput or high-throughput protein-protein interaction data
Measurement: association by data aggregation

thymidine kinase 1, soluble.  (NCBI Entrez Gene Database, 7083)

Genes (618):
CNOT1, RPL13A, CLEC3B, SEC23B, MDH2, TIAM2, C1QBP, NEUROD2, COPE, ACTBL2, PDIA6, EPN1, SEPTIN2, FERMT3, PSMD13, AP2M1, GDF9, ALDOA, GPHN, CCT5, DRAP1, TUBB3, CNN3, SEZ6L2, SMCHD1,
ANXA2, PLS3, DHX30, RPS26, RCC1, DMWD, ITGA5, TAF1C, EIF5B, ACTR1B, ACTB, SF1, HDAC1, LARP7, SNRPD3, ARHGEF1, PFKP, QARS, SND1, RPLP2, RPL29, PROC, CORO1B, GLB1, RPL8,
PPM1G, GYS1, NOP58, CACYBP, VPS28, CDK1, DAB2, EIF5, EEF1A1, LSM12, STOM, TRAP1, HSPA5, RPL10A, PAFAH1B2, NDUFA2, RRBP1, FUS, RANGAP1, KRT5, UBE2O, GNAI3, MRPL44, SMAP2, ADAMTS10,
DYNC1I1, COL11A2, PSMB3, MRPS11, PDCD10, USP39, PA2G4, SF3B1, H1-5, PARP1, ESYT1, VMA22, HERC3, MED31, FLOT1, PSMA6, WIZ, RPS10, EIF4A2, ANKRD17, TYK2, TGM2, GDI1, YTHDF2, DALRD3,
SNAP23, BMP2K, H2BC11, PKM, ARF6, SCRIB, RPL5, CSNK2B, RUVBL2, POLR1C, PSMB2, KPNB1, KRT31, PRPS2, RSU1, COPB1, COL4A5, SP110, PEX5, MYH10, ANXA1, TUBB6, AHNAK, NRBP1, ATG16L2,
FLAD1, ELAVL1, TLE1, DCAF13, FGB, CPSF7, KLHL5, RAB7A, SDF4, CPNE1, ZYX, TFRC, SLC5A3, PSMG2, ARFGAP1, PRPF4, HNRNPF, OLA1, MRPS23, DDAH2, ACTL6B, UBE2M, HSPG2, BROX, CHGB,
FARSB, CAP1, FTO, DDX47, PHGDH, ERG28, SUPT5H, DIMT1, ZNF282, ATP6V1B2, RPS25, PARK7, PSMB1, SNRPB, CSAD, DYNC2I1, MRPS16, CDKN1A, LRIF1, WDR18, DNAJB1, NUP205, IMMT, PFKL, DMPK,
SYNCRIP, LDHB, RXRA, EEF2, PRKCB, MRPS28, QKI, FBN3, CTTN, SPTBN1, H2BC12L, RPN1, MRPL15, VCL, EZH2, TP53, AP2A2, ADD1, NDUFS3, MAPRE1, SEC61B, ILF3, PPP2R1A, GMPS, ITGAV,
CCDC90B, ZXDC, SEMA5B, CCT2, U2AF1, SRSF3, TPM3, PUF60, KRT10, PPP1CA, SRI, RAB10, CARHSP1, IDI1, MRFAP1, NDUFA9, LRRC59, RAP1B, PPP2CA, PRDX6, PSMA5, AIMP2, YWHAZ, RPL21, UBA5,
CLTB, HMGB2, ZNF431, PSMB5, YWHAB, SNRPE, NMT2, FLNA, ABHD4, STON2, GPN3, YWHAE, RPS7, CLIC5, FDFT1, TCOF1, PRPF19, SAR1A, SSBP1, TPR, PPP2R2D, EIF2S3, CAND1, THOC3, HNRNPK,
ATP6V1A, RCC2, CAPZB, ACOT13, KIF5A, AKR1C1, UBC, SLX4, YES1, MCM6, A1BG, TUBB4B, IGF2R, ACTN4, FAF1, CELF2, IGF2BP3, KDM6B, ZBTB16, KRT2, RAC1, DDX6, NHP2, CLTC, CORO1C,
PSMG1, TARS1, GALE, RPL27A, RAP2B, BZW2, GPATCH4, ALKBH2, RPS15, NUP210, IPO4, JMJD1C, STIP1, LCP1, MACF1, IGHM, DYNLT2B, ARPC4, HSPA1B, RNF138, YWHAG, MRPL9, APOBEC3C, AHCYL2, UBR5,
SRP14, GFM1, FN1, SDE2, NAPA, RAE1, CDC20, RTRAF, HMGXB3, MDN1, SEPTIN9, XRCC6, HOXB9, EIF3B, RPL15, MRPL13, FSCN1, TSC2, NUP93, SIPA1, RPL7, RBBP4, RPL31, KRT18, PRPF31,
HMGA1, YBX1, MRPL58, TMSB4X, SMC5, EIF3F, METTL23, ALYREF, RPL35, LRRC1, USP4, XRCC5, MSN, GNPAT, MSH2, KRT1, EPB41L3, SNRNP70, SEC24C, MRPS21, AASDHPPT, RPA2, RUVBL1, DDX18, C11orf58,
GPCPD1, EXT2, GDI2, H2AC1, PDAP1, LASP1, MCM3, MYL4, NACA, RPL28, RPS24, SART1, ATXN3, ATP5F1B, HNRNPDL, RPL23A, MYL6, RPL36, PDE4DIP, TTLL12, CCT4, PLD3, ALDH1B1, GART, PAICS,
RNH1, SLC3A2, SRSF9, TRMT2A, EPS15, RPA1, SLC25A1, ATP5F1A, RPL4, ARL2, CDK2, RBM12, IPO5, EIF3G, TTC38, PDCD5, EPB41, RAB5C, HADHB, ITSN1, RAD54L2, MAST2, MRPL41, KARS1, PRDX3,
COPS6, RPL12, PDLIM5, RPS2, SETDB1, STX4, CSNK2A1, MRPS34, ACLY, EFTUD2, ST13, KIF21B, CRIP2, ITGA4, FLNB, RPS16, NUP155, SNX1, STXBP3, ABCF1, ILK, MYH9, VAPA, HCFC1, PSMC6,
F13A1, AP2B1, COL4A2, PLXNA3, NUCLEOLIN, MAP4, PPP2R2C, DDX1, AGAP1, POLR2C, LGALS1, SUB1, PTGES3, DEPDC7, WDR73, RAB35, KIDINS220, PCNA, MRPL37, PGK1, MRPS31, NAA15, DDX24, BAG2, GET3,
EMG1, ENO1, BAG6, ESYT2, XPO1, KMT2B, LDHA, SF3A3, MYL12B, SET, ALB, DOCK7, REX1BD, HNRNPH2, UBE2N, GSTO1, RAB11B, MPP1, ODC1, KANK2, UBE2DNL, NECAP2, GTPBP4, AKAP11, PDHB,
GLUD1, AFDN, DIAPH1, APP, NAPG, SEC22B, CFL1, MPPED1, PPP4C, INTS11, UPF2, ZW10, CPSF6, ACACA, MRPS6, GFM2, EIF6, MRTO4, TLN1, NPM1, FST, DLD, NCBP1, ERLIN2, RALY,
TUBA1A, SNRPA, CWC15, IMPDH2, KPNA2, UNC119, CAPZA1, SUMO3, RPS23, TTC9C, ARPC3, PHB1, AARS1, SEPTIN6, EIF4H, APLP1, PICALM, RTCB, HADHA, RPL6, PTPRK, ANP32B, TAF1, ITGB1, HMGB1,
DEAF1, HSPBAP1, RPL24, NDUFV2, VPS26A, ALAS1, DNAJC9, CDK4, IQGAP1, RIF1, TRIM46, MICU1, SRSF1, NUP188, MCM2, MEPCE, GLRX3, UBE2L3, ATG7, RPL13, CPNE6, CLNS1A, FZR1, ECPAS, HOXC9,
NARS1, TKT, PSMD11, A2M, NGFR, AAMP, FAM20C, TFAM, CNN2, FEN1, H2AZ2, GAPDH, SLX1B, PRMT1, EEF1B2, RPL14, PI4KA, USP15, YWHAQ, AP2A1, VPS35, NRDC, SNU13, CKAP5, TBC1D4,
INPP5K, PPID, COMT, EIF4A1, GAR1, LRBA, SSB, POLR2G, PRMT5, CRELD2, FLOT2, G6PD, GSTK1, CLIC2, FAU, DHX15, NDUFA5, MKI67, PTPN4, PELP1, VASP, YWHAH, ATP5F1C, PSME3IP1, PSMA2,
PDCD2L, EIF3K, RBM48, CBX3, IER3IP1, ACTR3, CRMP1, PIN1, CENPB, PSME1, CHEK1, DACT1, PAAF1, NKIRAS2, NAT10, TUBB2A, KLHL23, PGAM5

Link: http://www.ncbi.nlm.nih.gov/gene/7083
